Phenotype: hypodermal muscle cell of larval abdominal 9
Species: Drosophila melanogaster
Database: FlyBase phenotype annotations (phenotypic class, or the anatomical structure affected)
Description: Any muscle cell (FBbt:00005074) that is part of some hypodermal muscle of larval abdominal 9 (FBbt:00058774).
Identifier: FBbt:00000974
Parent terms: is a hypodermal muscle cell of larval abdomen; part of hypodermal muscle of larval abdominal 9

Genes whose perturbation gives this phenotype (2):
- insc (inscuteable): insc<3> PMID:9347916; insc<8> PMID:9347916; insc<P49> PMID:9450926
- numb (numb): numb<3> PMID:9450926; numb<S52F> PMID:16139215; numb<15> PMID:16139215; 1 more
